Organism: Candida tropicalis MYA-3404
Source: Gene Ontology annotations
Aspect: biological process
Evidence codes: IEA electronic annotation

Genes annotated directly: acts upstream of or within, IEA (20):
BCR1, CHK1, CPH1, CRZ2, CSR1, CYR1, CZF1, GTR1, MKC1, NDT80, RAS1, RHB1, ROB1, SNF2, STE2, TAF14, TEC1, TPK1, TPK2, WOR1

Further genes annotated to more specific terms (13):
KIC1, BRG1, SRB9, MED20, IRA2, CAS4, CBK1, MOB2, CMP1, MSB2, SOH1, TYE7, GCN4

GO term: regulation of single-species biofilm formation on inanimate substrate
Any process that modulates the frequency, rate or extent of single-species biofilm formation on inanimate substrate.
Identifier: GO:1900231
Parent terms: is a regulation of single-species biofilm formation
Regulates: regulates single-species biofilm formation on inanimate substrate
Child terms with annotated genes: positive regulation of single-species biofilm formation on inanimate substrate (13)
